Organism: Homo sapiens
Source: DGIdb

Targets (9):
- ALK (ALK receptor tyrosine kinase): inhibitor; GuideToPharmacology, JAX-CKB
- AXL (AXL receptor tyrosine kinase): inhibitor; GuideToPharmacology
- EML4 (EMAP like 4): JAX-CKB
- FLT3 (fms related receptor tyrosine kinase 3): inhibitor; GuideToPharmacology
- IRAK1 (interleukin 1 receptor associated kinase 1): inhibitor; GuideToPharmacology
- LCK (LCK proto-oncogene, Src family tyrosine kinase): inhibitor; GuideToPharmacology
- LTK (leukocyte receptor tyrosine kinase): inhibitor; GuideToPharmacology
- MAP4K2 (mitogen-activated protein kinase kinase kinase kinase 2): inhibitor; GuideToPharmacology
- MERTK (MER proto-oncogene, tyrosine kinase): inhibitor; GuideToPharmacology

Compound: BELIZATINIB
